Organism: Homo sapiens
Source: miEAA, NPInter precursor

microRNAs (4):
hsa-mir-122, hsa-mir-150, hsa-mir-206, hsa-mir-210

microRNA set: hsa-mir-125a
